# primary ciliary dyskinesia 14

Organism: Mus musculus
Source: Rat Genome Database disease ontology annotations
Evidence codes: IAGP association of genotype and phenotype; ISO sequence orthology

A primary ciliary dyskinesia that is characterized by autosomal recessive inheritance with inner dynein arm defect and axonemal disorganization, chronic upper and lower airway infections, and has material basis in homozygous or compound heterozygous mutation in the CCDC39 gene on chromosome 3q26.

Genes annotated directly (1):
- Ccdc39 (coiled-coil domain containing 39): IAGP from MouseDO; ISO from OMIM; ISO from ClinVar PMID:16199547

Identifier: DOID:0110598
Synonyms: CILD14; primary ciliary dyskinesia 14, with or without situs inversus
Parent terms: is a primary ciliary dyskinesia
